15459216-TableA2b
Homo sapiens, Harmonizome dataset GeneSigDB Published Gene Signatures

Study: PMID:15459216
Link: http://genesigdb.org/genesigdb/signaturedetail.jsp?signatureId=15459216-TableA2b
Set type: PubMedID
Association: gene-PubMedID associations by PubMedID of publication reporting gene signature
Measurement: association by data aggregation

Genes (68):
ST3GAL1, HNRNPDL, NCAM1, CHD3, RYR1, KCTD11, ETS1, SENP3, STAT3, PLD2, PRPF6, TULP3, GPS2, MAPRE3, MAU2, NME1-NME2, GLOD4, PRPF8, IDUA, PRDX4, FABP5, SLC35G6, TNPO3, MPRIP, ABCA1,
MAP2K4, WNT10B, USP14, KAT6A, RRAS2, PLA2G4C, SPATA31A6, CALM1, PDE2A, RAB13, ZZEF1, LEMD2, FLII, KDM6B, GCGR, VDAC1, MAGI1, TBC1D2B, MAX, TP53, ZNF324, TNK1, ASMTL, HDAC2, MINK1,
SLC39A6, GABARAP, FUS, ATIC, IL15, ETV6, KDM4B, COX6C, FCGBP, FXR2, EIF4A1, CCNI, LYN, VAMP2, WDR43, SNORA48, ZBTB25, GEMIN4
